positive regulation of translational initiation
Drosophila melanogaster, Gene Ontology annotations

Any process that activates or increases the frequency, rate or extent of translational initiation.

Identifier: GO:0045948
Synonyms: up regulation of translational initiation; up-regulation of translational initiation; upregulation of translational initiation
Parent terms: is a regulation of translational initiation; is a positive regulation of translation
Regulates: positively regulates translational initiation
Child terms with annotated genes: positive regulation of translational initiation in response to stress (1); positive regulation of cytoplasmic translational initiation (1)
Aspect: biological process
Evidence codes: IBA biological aspect of ancestor; IMP mutant phenotype

Genes annotated directly (2):
- bol (boule): involved in, IBA
- Tcs3 (Threonyl-carbamoyl synthesis 3): involved in, IMP PMID:26063805

Further genes annotated to more specific terms (2):
- aub (aubergine)
- CG7857 (uncharacterized protein)
